Cell type: CD8+ T cell, Lymph
Species: Homo sapiens
Database: CellMarker 2.0
Cell Ontology: CL:0000625
Papers: Extrafollicular PD-1 high CXCR5 - CD4 + T cells participate in local immunoglobulin production in nasal polyps. The Journal of allergy and clinical immunology 2021 (PMID 34224786) | Single-cell RNA-seq reveals cell type-specific molecular and genetic associations to lupus. Science (New York, N.Y.) 2022 (PMID 35389781)
Tissue: Lymph
Condition: normal

Marker genes (3):
- GZMB (granzyme B): experiment (PMID 35389781)
- PDCD1 (programmed cell death 1): reported as PD-1; review (PMID 34224786)
- PRF1 (perforin 1): experiment (PMID 35389781)
